Organism: Homo sapiens
Source: Alliance of Genome Resources disease annotations
Evidence codes: IEP expression pattern; IMP mutant phenotype

Associated genes (2):
- PIK3R1 (phosphoinositide-3-kinase regulatory subunit 1): marker, IEP PMID:26286747 | implicated, IMP PMID:26956052
- MIR542 (microRNA 542): marker, IEP PMID:26286747

Further genes annotated to more specific terms (57):
ALK, ALOX5AP, APC, ARID1A, ARID1B, BRCA2, CADM2, CD55, CDK6, CDKN2A, CHAF1A, CTNNB1, DDX3X, DDX3Y, ELP1, FAS, GAS7, GPR161, GSTM1, GSTT1, HIF1A, IFNB1, IFNG, IGF1R, KDM1B,
KDM4B, KDM4C, KIF1B, LIN28B, LLGL1, LLGL2, LTK, MGMT, MTFP1, MTR, MYCN, NF1, NKAIN2, NME1, NODAL, NSD1, NTRK1, PDGFRA, PECAM1, PHOX2B, PRAME, PTCH1, PTCH2, RB1, SCNN1A,
SERPINF1, SMO, SNCG, SNRPE, SUFU, TP53, TSC2

Disease: astroblastoma
A malignant astrocytoma that is characterized by tumor cells with characteristics suggestive of an astrocytic origin (positive for GFAP), arranged perivascularly.
Identifier: DOID:7305
Synonyms: astroblastomas; ependymoastrocytoma; ependymoastrocytomas; neuroepithelial neoplasm; neuroepithelial neoplasms; neuroepithelial tumor
Parent terms: is a neuroectodermal tumor; is a malignant astrocytoma; is a Glandular and Epithelial Neoplasms
Child terms with annotated genes: retinoblastoma (9); Primitive Neuroectodermal Tumors (48)
